GW580509X
Homo sapiens, Probes & Drugs

Targets (6):
- FLT1 (fms related receptor tyrosine kinase 1): cellular pActivity 5.78
- FLT3 (fms related receptor tyrosine kinase 3): inhibitor; biochemical pActivity 5.95
- FLT4 (fms related receptor tyrosine kinase 4): cellular pActivity 5.78
- KDR (kinase insert domain receptor): biochemical pActivity 6.44
- KIT (KIT proto-oncogene, receptor tyrosine kinase): inhibitor
- TNK1 (tyrosine kinase non receptor 1): inhibitor
